Structure: URYVR
Species: Caenorhabditis elegans
Database: Alliance of Genome Resources curated wild-type expression
Description: Neuron, presynaptic in ring, ending in head
Identifier: WBbt:0004906
Parent terms: is a URY; is a head neuron; part of anterior ganglion (post)

Genes expressed here (41):
- acc-2 (Acetylcholine-gated chloride channel subunit acc-2): (Nematoda Life Stage, in situ reporter) PMID:33378642
- acr-5 (Acetylcholine receptor subunit alpha-type acr-5): (Nematoda Life Stage, in situ reporter) PMID:33378642
- ceh-100 (Homeobox domain-containing protein): (L4 larva Ce, expression assay) PMID:32814896
- ceh-18 (Homeobox protein ceh-18;POU domain protein): (L4 larva Ce, in situ reporter) PMID:32814896
- ceh-21 (Homeobox protein ceh-21): (L4 larva Ce, in situ reporter) PMID:32814896
- ceh-30 (Homeobox protein ceh-30): (L4 larva Ce, in situ reporter) PMID:32814896
- ceh-32 (Homeobox protein ceh-32): (L4 larva Ce, expression assay) PMID:32814896
- ceh-38 (Homeobox protein ceh-38;One cut domain family member): (L4 larva Ce, in situ reporter) PMID:32814896
- ceh-39 (Homeobox protein ceh-39): (L4 larva Ce, in situ reporter) PMID:32814896
- ceh-41 (Homeobox domain-containing protein): (L4 larva Ce, in situ reporter) PMID:32814896
- ceh-44 (Homeobox protein cut-like ceh-44): (L4 larva Ce, expression assay) PMID:32814896
- ceh-48 (One cut domain family member): (L4 larva Ce, in situ reporter) PMID:32814896
- ceh-58 (Homeobox domain-containing protein): (L4 larva Ce, expression assay) PMID:32814896
- ceh-63 (Homeobox protein ceh-63): (L4 larva Ce, in situ reporter) PMID:32814896
- ceh-74 (Homeobox domain-containing protein): (L4 larva Ce, in situ reporter) PMID:32814896
- ceh-82 (Homeobox domain-containing protein): (L4 larva Ce, in situ reporter) PMID:32814896
- ceh-88 (Homeobox domain-containing protein): (L4 larva Ce, in situ reporter) PMID:32814896
- ceh-89 (Homeodomain-only protein): (L4 larva Ce, expression assay) PMID:32814896
- dkf-2 (Serine/threonine-protein kinase dkf-2): (Nematoda Life Stage, in situ reporter) PMID:19671928
- dop-3 (Dopamine receptor 3): (Nematoda Life Stage, in situ reporter) PMID:33378642
- eat-4 (Major facilitator superfamily (MFS) profile domain-containing protein;putative vesicular glutamate transporter eat-4): (Nematoda Life Stage, in situ reporter) PMID:33378642; (Nematoda Life Stage, in situ reporter) PMID:24243022
- exc-7 (RRM domain-containing protein): (newly molted young adult hermaphrodite Ce, expression assay) PMID:32550450
- flp-8 (FMRF-Like Peptide): (Nematoda Life Stage, in situ reporter) PMID:33378642
- glr-1 (Glutamate receptor 1): (Nematoda Life Stage, expression assay) PMID:7477294; (Nematoda Life Stage, in situ reporter) PMID:7477293; 2 more
- glr-4 (GLutamate Receptor family (AMPA)): (Nematoda Life Stage, in situ reporter) PMID:33378642; (Nematoda Life Stage, in situ reporter) PMID:11222641
- glr-5 (GLutamate Receptor family (AMPA)): (Nematoda Life Stage, in situ reporter) PMID:11222641
- lgc-53 (Neur_chan_memb domain-containing protein): (Nematoda Life Stage, in situ reporter) PMID:27984591
- lim-7 (LIM/homeobox protein lim-7): (L4 larva Ce, in situ reporter) PMID:32814896
- lin-41 (Protein lin-41): (Nematoda Life Stage, expression assay) PMID:35622497
- nsy-7 (Transcription factor nsy-7): (L4 larva Ce, in situ reporter) PMID:32814896
- ocr-2 (Ion transport domain-containing protein): (Nematoda Life Stage, in situ reporter) PMID:33378642
- pdf-1 (Pigment dispersing factor homolog pdf-1): (Nematoda Life Stage, in situ reporter) PMID:33378642
- pdfr-1 (Calcitonin receptor-like protein 1): (Nematoda Life Stage, in situ reporter) PMID:23143519
- pros-1 (Homeobox protein prospero homolog 1): (L4 larva Ce, in situ reporter) PMID:32814896
- ser-1 (G-protein coupled receptors family 1 profile domain-containing protein): (Nematoda Life Stage, in situ reporter) PMID:17443782
- srh-15 (Serpentine Receptor, class H): (Nematoda Life Stage, in situ reporter) PMID:33378642
- tol-1 (TIR domain-containing protein): (Nematoda Life Stage, in situ reporter) PMID:26279230; (Nematoda Life Stage, in situ reporter) PMID:11516642; 1 more
- unc-103 (Cyclic nucleotide-binding domain-containing protein;Potassium voltage-gated channel unc-103): (Nematoda Life Stage, in situ reporter) PMID:16399684
- unc-86 (Transcription factor unc-86): (Nematoda Life Stage, immunohistochemistry) PMID:2257628; (L4 larva Ce, expression assay) PMID:32814896; 1 more
- vab-3 (Paired box protein 6 homolog): (Nematoda Life Stage, in situ reporter) PMID:24243022
- zfh-2 (Zinc Finger and Homeobox;Zinc finger homeobox protein 4;Zinc finger protein): (L4 larva Ce, expression assay) PMID:32814896
